Organism: Homo sapiens
Source: DisGeNET, all sources
Class: Sign or Symptom

Score 0.3 or more (1):
IL1RN

Score 0.1 to 0.3 (35):
- TNFRSF1A (TNF receptor superfamily member 1A)
- MEFV (MEFV innate immunity regulator, pyrin)
- MVK (mevalonate kinase)
- NLRP12 (NLR family pyrin domain containing 12)
- NLRP3 (NLR family pyrin domain containing 3)
- NTRK1 (neurotrophic receptor tyrosine kinase 1)
- LPIN2 (lipin 2)
- ABCD1 (ATP binding cassette subfamily D member 1)
- XIAP (X-linked inhibitor of apoptosis)
- CYP11B2 (cytochrome P450 family 11 subfamily B member 2)
- CYP21A2 (cytochrome P450 family 21 subfamily A member 2)
- GALC (galactosylceramidase)
- GCH1 (GTP cyclohydrolase 1)
- IL2RG (interleukin 2 receptor subunit gamma)
- LIFR (LIF receptor subunit alpha)
- PEX6 (peroxisomal biogenesis factor 6)
- PMP22 (peripheral myelin protein 22)
- PSMB4 (proteasome 20S subunit beta 4)
- PSMB8 (proteasome 20S subunit beta 8)
- PSMB9 (proteasome 20S subunit beta 9)
- PTS (6-pyruvoyltetrahydropterin synthase)
- QDPR (quinoid dihydropteridine reductase)
- SLC12A3 (solute carrier family 12 member 3)
- STIM1 (stromal interaction molecule 1)
- STXBP2 (syntaxin binding protein 2)
- ELP1 (elongator acetyltransferase complex subunit 1)
- CRLF1 (cytokine receptor like factor 1)
- BCAP31 (B cell receptor associated protein 31)
- SH3KBP1 (SH3 domain containing kinase binding protein 1)
- SLC29A3 (solute carrier family 29 member 3)
- NOD2 (nucleotide binding oligomerization domain containing 2)
- ORAI1 (ORAI calcium release-activated calcium modulator 1)
- ZFHX2 (zinc finger homeobox 2)
- RNF168 (ring finger protein 168)
- IBA57 (iron-sulfur cluster assembly factor IBA57)

Score below 0.1, mostly text-mined (12):
- CRP (C-reactive protein)
- CSF3 (colony stimulating factor 3)
- ELANE (elastase, neutrophil expressed)
- GRID2 (glutamate ionotropic receptor delta type subunit 2)
- IL1A (interleukin 1 alpha)
- IL1B (interleukin 1 beta)
- TRBV20OR9-2 (T cell receptor beta variable 20/OR9-2 (non-functional))
- TNF (tumor necrosis factor)
- TNFAIP3 (TNF alpha induced protein 3)
- RIPK1 (receptor interacting serine/threonine kinase 1)
- ADA2 (adenosine deaminase 2)
- NLRC4 (NLR family CARD domain containing 4)

Disease: Recurrent fevers
UMLS: C3714772
